Pathway: inflammatory response pathway
Species: Rattus norvegicus
Database: Rat Genome Database Pathway Ontology annotations
Description: Inflammation is the cellular response of the innate immune system to infection or injury. Sensing of infection by pattern recognition receptors triggers signaling cascades leading to the expression of mediator genes such as the pro-inflammatory cytokines.
Identifier: PW:0000024
Parent terms: part of innate immune response pathway
Child terms with annotated genes: pattern recognition receptor mediated signaling pathway (145); pro-inflammatory cytokine mediated pathway (130); receptor for advanced glycation end-products signaling pathway (1)
Evidence codes: IDA direct assay; IMP mutant phenotype; ISS sequence or structural similarity

Genes annotated directly (5):
- Edn1 (endothelin 1): IDA PMID:20409845
- Mapk8 (mitogen-activated protein kinase 8): IDA PMID:11435459
- Ednra (endothelin receptor type A): IMP PMID:20409845
- Ednrb (endothelin receptor type B): IMP PMID:20409845
- A2m (alpha-2-macroglobulin): ISS PMID:11498265

Further genes annotated to more specific terms (223):
Adam10, Adam17, Ager, Aim2, Akt1, Akt2, Akt3, Atg12, Atg5, Azi2, Bag4, Birc2, Birc3, Card6, Card9, Casp1, Casp8, Cav1, Ccl12, Ccl3, Ccl5, Cd14, Cd40, Cd80, Cd86,
Cebpb, Cebpd, Chuk, Crp, Ctsk, Cxcl1, Cxcl10, Cxcl11, Cxcl2, Cxcl9, Cyld, Ddx3, Ddx3x, Ddx3y, Dhx58, Erc1, Fadd, Fgg, Fos, Foxo1, Gab1, Gab2, Grb2, Hck, Hmgb1,
Hsp90aa1, Hsp90ab1, Hsp90b1, Icam1, Ifih1, Ifna1, Ifna2, Ifna4, Ifna4l1, Ifna5, Ifnar1, Ifnb1, Ifnk, Ikbkb, Ikbke, Ikbkg, Il12a, Il12b, Il18, Il1a, Il1b, Il1r1, Il1r2, Il1rap, Il1rn,
Il6, Il6r, Il6st, Irak1, Irak2, Irak3, Irak4, Irf1, Irf3, Irf5, Irf7, Isg15, Itch, Jak1, Jak2, Jun, Junb, Lbp, Lmo4, Ly96, Madd, Map2k1, Map2k2, Map2k3, Map2k4,
Map2k6, Map2k7, Map3k1, Map3k3, Map3k5, Map3k7, Map3k8, Map4k2, Map4k3, Map4k4, Map4k5, Mapk1, Mapk10, Mapk11, Mapk12, Mapk13, Mapk14, Mapk3, Mapk9, Mavs, Mcl1, Mefv, Mitf, Myc, Myd88,
Naip5, Nfkb1, Nfkbia, Nfkbib, Nlrp1a, Nlrp1b, Nlrp3, Nlrx1, Nod1, Nod2, Nrk, Nsmaf, Otud5, Peli1, Peli2, Peli3, Pias1, Pias3, Pik3ca, Pik3cb, Pik3cd, Pik3r1, Pik3r2, Pik3r3, Pik3r5,
Pin1, Prkcd, Prkci, Prkcz, Pstpip1, Ptgs2, Ptpn11, Pycard, Rac1, Rack1, Rbck1, Rela, Rffl, Rig1, Ripk1, Ripk2, Rnf11, Rnf125, Rnf31, Sharpin, Sigirr, Smpd1, Smpd2, Socs3, Sos1,
Sos2, Spp1, Sqstm1, Stat1, Stat3, Sugt1, Tab1, Tab2, Tab3, Tank, Tax1bp1, Tbk1, Tbkbp1, Ticam1, Ticam2, Timp1, Tirap, Tkfc, Tlr1, Tlr2, Tlr3, Tlr4, Tlr5, Tlr6, Tlr7,
Tlr8, Tlr9, Tnf, Tnfaip3, Tnfrsf1a, Tnfrsf1b, Tnfsf11, Tnik, Tollip, Tradd, Traf1, Traf2, Traf3, Traf5, Traf6, Trim25, Txn1, Tyk2, Ube2n, Ube2v1, Unc93b1, Vav1, Xiap
